microRNA set: vesicle-mediated transport (GO:0016192)
Species: Mus musculus
Database: miEAA, GO Annotations indirect mature

microRNAs (172):
mmu-miR-496a-3p, mmu-miR-152-3p, mmu-miR-218-5p, mmu-miR-1967, mmu-miR-767, mmu-miR-377-3p, mmu-miR-34b-5p, mmu-miR-1904, mmu-miR-3066-5p, mmu-miR-532-3p, mmu-miR-340-5p, mmu-miR-374b-5p, mmu-miR-25-3p, mmu-miR-181b-5p, mmu-miR-1958, mmu-miR-1897-3p, mmu-miR-1943-5p, mmu-miR-216a-5p, mmu-miR-3062-5p, mmu-miR-653-5p, mmu-miR-3100-3p, mmu-miR-486a-5p, mmu-miR-17-5p, mmu-miR-9-5p, mmu-miR-3109-3p,
mmu-miR-511-3p, mmu-miR-3113-5p, mmu-miR-489-3p, mmu-miR-1195, mmu-miR-466o-3p, mmu-miR-291a-5p, mmu-miR-692, mmu-miR-199a-3p, mmu-miR-712-5p, mmu-miR-181a-5p, mmu-miR-1950, mmu-miR-1187, mmu-miR-770-5p, mmu-miR-186-5p, mmu-miR-384-3p, mmu-miR-19b-3p, mmu-miR-5135, mmu-miR-150-5p, mmu-miR-292a-5p, mmu-miR-32-5p, mmu-let-7b-5p, mmu-miR-339-5p, mmu-miR-1198-5p, mmu-miR-465c-5p, mmu-miR-1306-5p,
mmu-miR-3082-5p, mmu-miR-452-3p, mmu-miR-3474, mmu-miR-669g, mmu-miR-129-5p, mmu-miR-18a-5p, mmu-miR-466i-3p, mmu-miR-741-3p, mmu-miR-665-3p, mmu-miR-298-5p, mmu-miR-3470b, mmu-miR-149-5p, mmu-miR-10b-5p, mmu-miR-302c-3p, mmu-miR-30e-5p, mmu-miR-129-1-3p, mmu-miR-466p-5p, mmu-miR-136-5p, mmu-miR-425-5p, mmu-miR-539-5p, mmu-miR-1224-5p, mmu-miR-181c-5p, mmu-miR-324-3p, mmu-miR-3089-5p, mmu-miR-290a-5p,
mmu-miR-466l-3p, mmu-miR-5113, mmu-miR-875-3p, mmu-miR-1843a-5p, mmu-miR-301b-3p, mmu-miR-495-3p, mmu-miR-434-3p, mmu-miR-92a-3p, mmu-miR-5127, mmu-miR-1896, mmu-miR-291b-5p, mmu-miR-1933-3p, mmu-miR-3064-5p, mmu-miR-129-2-3p, mmu-miR-190a-5p, mmu-miR-34c-5p, mmu-miR-26a-5p, mmu-miR-15a-5p, mmu-miR-338-3p, mmu-miR-331-3p, mmu-miR-466k, mmu-miR-185-5p, mmu-miR-7b-5p, mmu-miR-466m-3p, mmu-miR-223-3p,
mmu-miR-363-3p, mmu-miR-542-3p, mmu-miR-337-3p, mmu-miR-297c-5p, mmu-miR-297b-5p, mmu-miR-466a-5p, mmu-miR-466d-5p, mmu-miR-804, mmu-miR-7a-5p, mmu-miR-3473a, mmu-miR-466h-3p, mmu-miR-541-5p, mmu-miR-18b-5p, mmu-miR-24-3p, mmu-miR-466i-5p, mmu-miR-544-3p, mmu-miR-297a-5p, mmu-miR-3470a, mmu-miR-10a-5p, mmu-miR-328-3p, mmu-miR-3063-3p, mmu-miR-362-5p, mmu-miR-717, mmu-miR-101a-3p, mmu-miR-3088-3p,
mmu-miR-342-3p, mmu-miR-465b-5p, mmu-miR-3087-3p, mmu-miR-758-3p, mmu-miR-453, mmu-miR-3110-5p, mmu-miR-1199-5p, mmu-miR-5104, mmu-miR-325-3p, mmu-miR-494-3p, mmu-miR-1191a, mmu-miR-709, mmu-miR-362-3p, mmu-miR-880-3p, mmu-miR-466e-5p, mmu-miR-124-3p, mmu-miR-148a-3p, mmu-miR-3076-5p, mmu-miR-1953, mmu-miR-92b-3p, mmu-miR-3085-3p, mmu-miR-486b-5p, mmu-miR-148b-3p, mmu-miR-706, mmu-miR-3089-3p,
mmu-miR-5125, mmu-miR-199b-3p, mmu-miR-465a-5p, mmu-miR-369-3p, mmu-miR-1192, mmu-miR-3097-3p, mmu-miR-327, mmu-miR-101b-3p, mmu-miR-378a-3p, mmu-miR-882, mmu-miR-3065-5p, mmu-miR-5101, mmu-miR-5108, mmu-miR-329-3p, mmu-miR-1960, mmu-miR-367-3p, mmu-miR-181d-5p, mmu-miR-335-3p, mmu-miR-101c, mmu-miR-466f-3p, mmu-miR-466l-5p, mmu-miR-742-3p
